Organism: Homo sapiens
Source: DisGeNET, all sources
Class: Disease or Syndrome

Score below 0.1, mostly text-mined (8):
- APOB (apolipoprotein B)
- ESR1 (estrogen receptor 1)
- IL6 (interleukin 6)
- IL17A (interleukin 17A)
- MMP9 (matrix metallopeptidase 9)
- PKD1 (polycystin 1, transient receptor potential channel interacting)
- ACSM3 (acyl-CoA synthetase medium chain family member 3)
- CCL2 (C-C motif chemokine ligand 2)

Disease: Ruptured cerebral aneurysm
UMLS: C0242084
